TAS2R60 (Homo sapiens): relations recorded in MSigDB transcription factor motif sets

TAS2R60 has its expression controlled by NR3C1; TCF3.